Signature: Muscle_Stepto09_102genes
Species: Homo sapiens
Database: GeneSigDB
Description: TABLE 4. The 102 differentially expressed gene down-regulated in trained compared with the control skeletal muscle
Tissue: Muscle
Study organism: Human
Platform: Custom cDNA Array
Source paper: PMID 19204596, Table41

Genes (99):
ABCF2, ACHE, ACRV1, ACY1, ARHGAP29, BMP2, BMP6, CACNA1H, CBFA2T2, CBX5, CCL4L2, CEACAM5, CHKA, CNGB1, CSNK2A2, CTSG, CYP27A1, DHFR, DLK1, DSP, EEF2KMT, EMG1, FKBP11, GATA4, GTF2E2,
GTF3C2, GTPBP2, H2AC17, H4C15, HEMGN, HOXB7, IL2RB, IL4R, ITSN2, KCNN3, KIF2A, KPNA1, KRT20, KRT31, LCAT, LCP1, LHB, LRPAP1, MATN3, MBOAT7, MUTYH, MYC, MYO10, NPC1, NR4A1,
NUDT1, NUPR1, OARD1, PAPPA, PCNA, PDPK1, PDPN, PITPNA, PKN3, PLCB2, PLP2, PLXNA3, POLE2, PPIF, PPIH, PRKCA, PRR29, PSMA5, PTMS, RABAC1, RAD51AP1, RDH5, RFC4, RGS4, RHOT1,
RMDN1, RNH1, RPL31, RPL35A, RPL7A, RPS14, RPS7, SCAMP2, SEC61G, SLC9A1, SLPI, SMARCC1, SNRPG, STAC, STRA13, TAF1, TBCC, TCOF1, TKT, UBA7, UBE2L3, VPS45, YES1, ZNF845
